Disease: autosomal dominant nonsyndromic deafness 73
Species: Xenopus laevis
Database: Alliance of Genome Resources disease annotations
Description: An autosomal dominant nonsyndromic deafness that has material basis in heterozygous mutation in the PTPRQ gene on chromosome 12q21.
Identifier: DOID:0080269
Synonyms: autosomal dominant deafness 73; DFNA73; HEARING LOSS, AUTOSOMAL DOMINANT 73
Parent terms: is a autosomal dominant nonsyndromic deafness
Evidence codes: IEA electronic annotation

Associated genes (2):
- ptprq.L (protein tyrosine phosphatase receptor type Q L homeolog): implicated via orthology, IEA based on PTPRQ (Hsa)
- ptprq.S (protein tyrosine phosphatase receptor type Q S homeolog): implicated via orthology, IEA based on PTPRQ (Hsa)
